CREM (cAMP responsive element modulator) (part 4 of 6)
Homo sapiens, GTRD 20.06

Method: at least one ChIP-seq meta-cluster of the factor in the promoter, -1000 to +100 bp from the transcription start site

Bound genes, continued:
HSD17B7, HSD17B7P2, HSD17B8, HSD3B7, HSDL1, HSDL2, HSF1, HSF2, HSF2BP, HSF4, HSH2D, HSP90AA1, HSP90AB1, HSP90B1, HSPA13, HSPA14, HSPA2, HSPA2-AS1, HSPA4, HSPA4L, HSPA5, HSPA5-DT, HSPA6, HSPA8, HSPA9,
HSPB6, HSPB9, HSPBAP1, HSPBP1, HSPD1, HSPE1, HSPE1-MOB4, HSPG2, HSPH1, HTATIP2, HTATSF1, HTD2, HTR2B, HTR5A, HTRA2, HTT, HTT-AS, HUS1, HUWE1, HYAL3, HYCC1, HYCC2, HYKK, HYOU1, HYPK,
IAH1, IARS1, IBA57, IBA57-DT, IBTK, ICA1, ICA1L, ICAM1, ICAM2, ICAM3, ICAM4-AS1, ICAM5, ICE1, ICE2, ICMT, ICMT-DT, ID1, ID2, ID2-AS1, ID3, IDE, IDH1, IDH1-AS1, IDH2, IDH3A,
IDH3B, IDH3G, IDI1, IDI2-AS1, IDNK, IDS, IER2, IER3, IER3IP1, IER5, IFFO1, IFI16, IFI27L1, IFI27L2, IFI35, IFI6, IFIH1, IFNAR1, IFNGR1, IFNLR1, IFRD1, IFRD2, IFT122, IFT140, IFT172,
IFT20, IFT22, IFT25, IFT27, IFT38, IFT43, IFT46, IFT52, IFT54, IFT56, IFT57, IFT70A, IFT70B, IFT74, IFT74-AS1, IFT80, IFT81, IFT88, IFTAP, IGBP1, IGDCC4, IGF1, IGF1R, IGF2BP1, IGF2BP2,
IGF2BP3, IGF2R, IGFBP1, IGFL2, IGFLR1, IGHMBP2, IGHV3-21, IGHV3-63, IGKV4-1, IGKV6D-41, IGLV1-40, IGLV1-47, IGLV1-51, IGLV2-23, IGLV3-19, IGLV4-69, IGLV6-57, IGLV9-49, IGLVV-66, IGSF22, IGSF23, IGSF3, IGSF8, IGSF9, IK,
IKBIP, IKBKB, IKBKB-DT, IKBKE, IKBKG, IKZF1, IKZF2, IKZF3, IKZF4, IKZF5, IL10RA, IL11, IL11RA, IL12A, IL12A-AS1, IL12B, IL12RB1, IL16, IL17D, IL17RA, IL18BP, IL18R1, IL19, IL1A, IL1R1,
IL1RN, IL20, IL21R, IL23A, IL23R, IL2RB, IL2RG, IL32, IL34, IL40, IL4I1, IL4R, IL5, IL5RA, IL6R, IL6R-AS1, IL6ST, IL6ST-DT, IL9R, ILF2, ILF3, ILF3-DT, ILK, ILKAP, ILRUN,
ILRUN-AS1, IMMP1L, IMMP2L, IMMT, IMP3, IMP4, IMPA1, IMPA2, IMPACT, IMPDH1, IMPDH2, IMPG1, INAFM1, INAVA, INCA1, INCENP, ING1, ING2, ING3, ING4, ING5, INHA, INHBE, INIP, INKA1,
INKA2, INO80, INO80B, INO80B-WBP1, INO80C, INO80D, INO80E, INPP1, INPP4A, INPP5A, INPP5B, INPP5D, INPP5F, INPP5J, INPP5K, INPPL1, INSIG1, INSIG1-DT, INSIG2, INSR, INTS1, INTS10, INTS11, INTS12, INTS14,
INTS15, INTS2, INTS3, INTS4, INTS5, INTS6, INTS6-AS1, INTS6L, INTS6L-AS1, INTS7, INTS8, INTS9, INTU, INVS, IP6K1, IP6K2, IPMK, IPO11, IPO13, IPO4, IPO5, IPO7, IPO8, IPO9, IPO9-AS1,
IPPK, IQANK1, IQCB1, IQCC, IQCE, IQCH, IQCH-AS1, IQCK, IQCN, IQGAP1, IQGAP2, IQGAP2-AS1, IQGAP3, IQSEC1, IQSEC3P3, IQUB, IRAG1-AS1, IRAG2, IRAK1, IRAK1BP1, IRAK4, IREB2, IRF1, IRF2, IRF2-DT,
IRF2BP1, IRF2BP2, IRF2BPL, IRF3, IRF5, IRF6, IRF7, IRF8, IRGC, IRGQ, IRS1, IRS2, IRX3, IRX4, IRX5, ISCA1, ISCU, ISG15, ISG20, ISG20L2, ISL1, ISL1-DT, ISL2, ISLR2, ISOC2,
IST1, ISY1, ISY1-RAB43, ISYNA1, ITCH, ITFG1, ITFG2, ITFG2-AS1, ITGA2B, ITGA3, ITGA4, ITGA7, ITGA9, ITGA9-AS1, ITGAE, ITGAL, ITGAV, ITGAX, ITGB1, ITGB1-DT, ITGB1BP1, ITGB2, ITGB2-AS1, ITGB3, ITGB3BP,
ITGB4, ITGB5, ITGB7, ITGB8, ITIH1, ITIH2, ITIH4, ITK, ITLN2, ITM2A, ITPKA, ITPKC, ITPR1, ITPR1-DT, ITPR2, ITPR3, ITPRID2, ITPRIP, ITSN1, ITSN2, IVL, IVNS1ABP, IWS1, IYD, IZUMO1,
IZUMO2, IZUMO4, JADE1, JADE2, JAG1, JAG2, JAGN1, JAK1, JAK2, JAK3, JAKMIP1, JAKMIP1-DT, JAML, JARID2, JARID2-AS1, JAZF1, JCHAIN, JDP2, JKAMP, JMJD1C, JMJD4, JMJD6, JMJD7, JMJD7-PLA2G4B, JMJD8,
JMY, JOSD1, JOSD2, JPT2, JPX, JRK, JRKL, JSRP1, JTB, JTB-DT, JUN, JUNB, JUND, JUP, KALRN, KANK3, KANSL1, KANSL1-AS1, KANSL1L, KANSL2, KANSL3, KANTR, KARS1, KASH5, KAT14,
KAT2A, KAT2B, KAT5, KAT6A, KAT6B, KAT7, KAT8, KATNA1, KATNAL1, KATNAL2, KATNB1, KATNIP, KAZALD1, KAZALD1-DT, KAZN, KBTBD11-OT1, KBTBD2, KBTBD3, KBTBD4, KBTBD6, KBTBD6-DT, KBTBD7, KBTBD8, KCNAB1, KCNAB2,
KCNB1, KCNC3, KCNC4, KCNC4-DT, KCND2, KCNH1, KCNH2, KCNH4, KCNH5, KCNH6, KCNIP2, KCNIP2-AS1, KCNJ11, KCNJ16, KCNJ4, KCNJ6, KCNJ8, KCNK1, KCNK12, KCNK5, KCNMB3, KCNN3, KCNQ1OT1, KCNQ2, KCNS2,
KCP, KCTD10, KCTD11, KCTD14, KCTD15, KCTD16, KCTD17, KCTD18, KCTD19, KCTD2, KCTD20, KCTD21, KCTD3, KCTD5, KCTD6, KCTD7, KCTD9, KDELR1, KDELR2, KDELR3, KDM1A, KDM1B, KDM2A, KDM2B, KDM3A,
KDM3B, KDM4A, KDM4B, KDM4C, KDM4D, KDM5A, KDM5B, KDM5C, KDM6A, KDM6B, KDM8, KDSR, KDSR-DT, KEAP1, KEL, KHDC1, KHDC1-AS1, KHDC4, KHDRBS1, KHK, KHNYN, KHSRP, KIAA0040, KIAA0232, KIAA0319,
KIAA0319L, KIAA0408, KIAA0513, KIAA0586, KIAA0825, KIAA0930, KIAA1143, KIAA1191, KIAA1217, KIAA1328, KIAA1549, KIAA1586, KIAA1614, KIAA1958, KIAA2013, KICS2, KIDINS220, KIF11, KIF13A, KIF13B, KIF14, KIF15, KIF16B, KIF17, KIF18A,
KIF18B, KIF1A, KIF1B, KIF1C, KIF20A, KIF21A, KIF21B, KIF22, KIF23, KIF23-AS1, KIF26B, KIF27, KIF2A, KIF2C, KIF3B, KIF3C, KIF4A, KIF5A, KIF5B, KIF5C, KIF7, KIF9, KIFAP3, KIFBP, KIFC1,
KIFC2, KIFC3, KIR3DP1, KIRREL2, KIRREL3, KIZ, KLB, KLC1, KLC2, KLC4, KLF1, KLF11, KLF13, KLF14, KLF15, KLF16, KLF2, KLF2-DT, KLF2P2, KLF4, KLF6, KLF7, KLHDC10, KLHDC2, KLHDC3,
KLHDC4, KLHDC7B-DT, KLHDC8A, KLHDC8B, KLHDC9, KLHL11, KLHL12, KLHL17, KLHL18, KLHL2, KLHL20, KLHL21, KLHL22, KLHL24, KLHL25, KLHL26, KLHL27, KLHL28, KLHL32, KLHL36, KLHL4, KLHL42, KLHL5, KLHL6, KLHL7,
KLK1, KLK2, KLK8, KLKP1, KLLN, KLRD1, KLRG1, KLRK1, KLRK1-AS1, KMT2A, KMT2B, KMT2C, KMT2D, KMT2E, KMT5A, KMT5B, KMT5C, KNL1, KNOP1, KNSTRN, KNTC1, KPNA1, KPNA2, KPNA3, KPNA4,
KPNA5, KPNA6, KPNA7, KPNB1, KPNB1-DT, KPTN, KRABD1, KRABD2, KRABD3, KRABD5, KRAS, KRI1, KRIT1, KRR1, KRT10, KRT10-AS1, KRT13, KRT15, KRT18, KRT8, KRT8P12, KRTAP2-4, KRTAP3-1, KRTAP5-14P, KRTAP5-5,
KRTAP5-AS1, KRTCAP2, KRTCAP3, KRTDAP, KSR1, KTI12, KTN1, KTN1-AS1, KXD1, KYAT1, KYAT3, L2HGDH, L3HYPDH, L3MBTL1, L3MBTL2, LACC1, LACTB, LACTB2, LACTB2-AS1, LACTBL1, LAGE3, LAIR1, LAMB2, LAMP1, LAMP2,
LAMTOR1, LAMTOR2, LAMTOR3, LAMTOR4, LAMTOR5, LAMTOR5-AS1, LANCL1, LANCL2, LAP3, LAPTM4A, LAPTM4B, LAPTM5, LARGE1, LARP1, LARP1B, LARP4, LARP4B, LARP7, LARS1, LARS2, LAS1L, LASP1, LATS1, LATS2, LAX1,
LBH, LBR, LBX2-AS1, LCA5, LCDR, LCK, LCLAT1, LCMT1, LCMT1-AS1, LCMT2, LCN15, LCN2, LCN8, LCOR, LCORL, LCP1, LCT-AS1, LDAH, LDB1, LDHA, LDHB, LDLR, LDLRAD4, LDLRAP1, LEAP2,
LEF1, LEKR1, LEMD2, LEMD3, LENG1, LENG8, LENG8-AS1, LENG9, LEO1, LEPR, LEPROT, LEPROTL1, LERFS, LETM1, LETM2, LETMD1, LFNG, LGALS1, LGALS12, LGALS3BP, LGALS8, LGALS8-AS1, LGI4, LGMN, LGR4,
LGR5, LGR6, LHB, LHFPL1, LHFPL4, LHFPL5, LHPP, LHX1, LHX1-DT, LHX2, LHX3, LHX4, LHX6, LIAS, LIAT1, LIG1, LIG3, LIG4, LILRA1, LILRA2, LILRB1, LILRB3, LILRB4, LIMA1, LIMD1,
LIMD2, LIME1, LIMS1, LIN28B, LIN28B-AS1, LIN37, LIN52, LIN54, LIN7B, LIN7C, LIN9, LINC-PINT, LINC00112, LINC00158, LINC00184, LINC00200, LINC00216, LINC00240, LINC00242, LINC00254, LINC00261, LINC00339, LINC00355, LINC00426, LINC00454,
LINC00467, LINC00471, LINC00473, LINC00479, LINC00485, LINC00494, LINC00501, LINC00528, LINC00574, LINC00612, LINC00628, LINC00635, LINC00642, LINC00652, LINC00656, LINC00665, LINC00667, LINC00668, LINC00680, LINC00690, LINC00706, LINC00847, LINC00853, LINC00862, LINC00863,
LINC00869, LINC00877, LINC00879, LINC00881, LINC00886, LINC00896, LINC00898, LINC00910, LINC00917, LINC00921, LINC00926, LINC00933, LINC00937, LINC00957, LINC00958, LINC00964, LINC00968, LINC00972, LINC00973, LINC01010, LINC01011, LINC01012, LINC01053, LINC01089, LINC01124,
LINC01126, LINC01128, LINC01132, LINC01140, LINC01144, LINC01145, LINC01149, LINC01152, LINC01169, LINC01194, LINC01215, LINC01227, LINC01229, LINC01234, LINC01258, LINC01260, LINC01271, LINC01273, LINC01275, LINC01280, LINC01285, LINC01300, LINC01347, LINC01348, LINC01353,
LINC01366, LINC01391, LINC01392, LINC01398, LINC01399, LINC01409, LINC01426, LINC01431, LINC01435, LINC01436, LINC01446, LINC01448, LINC01480, LINC01485, LINC01502, LINC01523, LINC01524, LINC01531, LINC01547, LINC01549, LINC01558, LINC01569, LINC01572, LINC01585, LINC01586,
LINC01600, LINC01607, LINC01619, LINC01623, LINC01625, LINC01629, LINC01635, LINC01664, LINC01679, LINC01686, LINC01703, LINC01767, LINC01775, LINC01779, LINC01820, LINC01843, LINC01852, LINC01864, LINC01874, LINC01890, LINC01909, LINC01929, LINC01953, LINC01962, LINC01970,
LINC01973, LINC01990, LINC02002, LINC02015, LINC02018, LINC02028, LINC02029, LINC02043, LINC02090, LINC02093, LINC02105, LINC02166, LINC02168, LINC02174, LINC02175, LINC02193, LINC02202, LINC02210, LINC02210-CRHR1, LINC02236, LINC02243, LINC02259, LINC02265, LINC02268, LINC02274,
LINC02275, LINC02281, LINC02288, LINC02321, LINC02324, LINC02331, LINC02348, LINC02352, LINC02356, LINC02363, LINC02366, LINC02391, LINC02392, LINC02410, LINC02432, LINC02446, LINC02453, LINC02454, LINC02458, LINC02482, LINC02519, LINC02541, LINC02569, LINC02572, LINC02579,
LINC02583, LINC02593, LINC02608, LINC02609, LINC02610, LINC02613, LINC02614, LINC02615, LINC02633, LINC02642, LINC02652, LINC02683, LINC02684, LINC02709, LINC02724, LINC02733, LINC02739, LINC02762, LINC02772, LINC02777, LINC02800, LINC02846, LINC02848, LINC02853, LINC02863,
LINC02872, LINC02882, LINC02889, LINC02898, LINC02901, LINC02909, LINC02980, LINC02982, LINC02983, LINC02985, LINC03009, LINC03011, LINC03014, LINC03015, LINC03034, LINC03040, LINC03050, LINC03062, LINC03064, LINC03065, LINC03070, LINC03100, LINC03143, LINGO1, LINS1,
LIPE, LIPG, LIPT1, LIPT2, LIPT2-AS1, LITAF, LITATS1, LIX1L, LIX1L-AS1, LL0XNC01-250H12.3, LLGL1, LLGL2, LLPH, LLPH-DT, LMAN1L, LMAN2, LMAN2L, LMBR1, LMBR1L, LMBRD1, LMBRD2, LMCD1, LMF2, LMLN, LMNA,
LMNB1, LMNB1-DT, LMNB2, LMNTD2, LMO1, LMO2, LMO4, LMO7, LMTK1, LMTK2, LMTK3, LNC-LBCS, LNCATV, LNCMB1, LNCOC1, LNP1, LNPEP, LNPK, LNX1, LNX2, LOC100128059, LOC100128770, LOC100129344, LOC100130357, LOC100130612,
LOC100131496, LOC100271832, LOC100287148, LOC100288637, LOC100289230, LOC100419318, LOC100419928, LOC100420066, LOC100420514, LOC100420879, LOC100421402, LOC100421465, LOC100421468, LOC100421775, LOC100422188, LOC100422399, LOC100422418, LOC100422549, LOC100505942, LOC100506235, LOC100507053, LOC100507562, LOC100631243, LOC100652758, LOC100652967,
LOC100996437, LOC100996660, LOC101926907, LOC101927018, LOC101927143, LOC101927344, LOC101927377, LOC101927413, LOC101927572, LOC101927609, LOC101927687, LOC101927702, LOC101927708, LOC101927769, LOC101927793, LOC101927993, LOC101928053, LOC101928087, LOC101928295, LOC101928525, LOC101928565, LOC101928796, LOC101928965, LOC101929268, LOC101929269,
LOC101929270, LOC101929536, LOC101929609, LOC101929657, LOC102723305, LOC102723324, LOC102723701, LOC102723834, LOC102724087, LOC102724135, LOC102724159, LOC102724594, LOC102724877, LOC105274304, LOC105369167, LOC105369329, LOC105369908, LOC105369911, LOC105370024, LOC105370103, LOC105370489, LOC105370532, LOC105370777, LOC105370792, LOC105370921,
LOC105370941, LOC105370947, LOC105371006, LOC105371083, LOC105371240, LOC105371430, LOC105371597, LOC105371734, LOC105371773, LOC105371856, LOC105372165, LOC105372244, LOC105372295, LOC105372321, LOC105372424, LOC105372430, LOC105372435, LOC105372480, LOC105372725, LOC105372738, LOC105373496, LOC105374524, LOC105374593, LOC105374655, LOC105374796,
LOC105375878, LOC105375903, LOC105375924, LOC105376944, LOC105377134, LOC105378209, LOC105379311, LOC105379327, LOC107984643, LOC107984851, LOC107984948, LOC107986277, LOC115308161, LOC122455340, LOC124900179, LOC124900193, LOC124900275, LOC124900285, LOC124900316, LOC124900322, LOC124900339, LOC124900372, LOC124900414, LOC124900430, LOC124900476,
LOC124900536, LOC124900562, LOC124900637, LOC124901355, LOC124901405, LOC124901449, LOC124901582, LOC124902280, LOC124902453, LOC124902769, LOC124902860, LOC124902923, LOC124903031, LOC124903372, LOC124903567, LOC124903629, LOC124903667, LOC124903852, LOC124903931, LOC124903956, LOC124904048, LOC124904154, LOC124904478, LOC124904522, LOC124904542,
LOC124904613, LOC124904631, LOC124904634, LOC124904669, LOC124904671, LOC124904686, LOC124904695, LOC124904701, LOC124904767, LOC124904795, LOC124904802, LOC124904890, LOC124904917, LOC124904983, LOC124905013, LOC124905119, LOC124905134, LOC124905170, LOC124906194, LOC124906209, LOC124906346, LOC124906348, LOC124906712, LOC124907890, LOC127814295,
LOC284788, LOC388282, LOC643381, LOC646548, LOC729732, LOC730098, LOC730668, LOC791091, LOH12CR2, LONP1, LONP2, LONRF1, LONRF3, LOX, LOXL1-AS1, LOXL2-AS1, LOXL3, LPAR2, LPAR6, LPCAT1, LPCAT3, LPCAT4, LPGAT1, LPGAT1-AS1, LPIN1,
LPIN2, LPIN3, LPP, LPXN, LRBA, LRCH1, LRCH3, LRCH4, LRFN4, LRGUK, LRIF1, LRIG1, LRIG2, LRIG2-DT, LRMDA, LRP1, LRP10, LRP11, LRP12, LRP2BP, LRP3, LRP4-AS1, LRP5, LRP5L, LRP6,
LRPAP1, LRPPRC, LRR1, LRRC14, LRRC20, LRRC23, LRRC24, LRRC27, LRRC28, LRRC32, LRRC36, LRRC37A16P, LRRC37A3, LRRC37A5P, LRRC37A6P, LRRC37B, LRRC4, LRRC40, LRRC41, LRRC42, LRRC45, LRRC46, LRRC47, LRRC49, LRRC51,
LRRC56, LRRC57, LRRC58, LRRC59, LRRC61, LRRC63, LRRC71, LRRC74B, LRRC75B, LRRC8A, LRRC8B, LRRC8C, LRRC8C-DT, LRRC8D, LRRC8E, LRRCC1, LRRD1, LRRFIP1, LRRFIP2, LRRK2, LRRTM2, LRRTM3, LRSAM1, LRWD1, LSAMP,
LSG1, LSM1, LSM10, LSM11, LSM12, LSM14B, LSM2, LSM4, LSM5, LSM6, LSM7, LSM8, LSMEM1, LSP1, LSR, LSS, LTA4H, LTAP1, LTB4R2, LTBP1, LTBP2, LTBP3, LTBP4, LTBR, LTF,
LTN1, LTO1, LTV1, LUC7L, LUC7L2, LUC7L3, LUCAT1, LURAP1, LURAP1L-AS1, LUZP1, LXN, LY6G5C, LY6K, LY86, LY9, LYAR, LYL1, LYN, LYPD5, LYPLA1, LYPLA2, LYPLAL1, LYPLAL1-DT, LYRM1, LYRM2,
LYRM4, LYRM7, LYRM9, LYSET, LYSMD1, LYSMD2, LYSMD3, LYST, LYZ, LZIC, LZTFL1, LZTR1, LZTS2, M6PR, MAB21L3, MAB21L4, MACC1, MACC1-AS1, MACF1, MACIR, MACO1, MACROD1, MACROH2A1, MAD1L1, MAD2L1,
MAD2L1BP, MAD2L2, MADCAM1, MADD, MAEA, MAF, MAF1, MAFA, MAFF, MAFG, MAFG-AS1, MAFK, MAFTRR, MAG, MAGEA1, MAGEA12, MAGEA4, MAGEA8, MAGEB1, MAGEB2, MAGEC1, MAGEC2, MAGEF1, MAGEH1, MAGI1-IT1,
MAGI3, MAGIX, MAGOH, MAGOH-DT, MAGOHB, MAGT1, MAIP1, MAJIN, MAK16, MALAT1, MALSU1, MAMDC2, MAML1, MAML2, MAML3, MAMLD1, MAMSTR, MAN1A1, MAN1A2, MAN1B1, MAN1B1-DT, MAN2A1, MAN2A2, MAN2C1, MANBAL,
MANEA, MANEA-DT, MANEAL, MANF, MAOA, MAOB, MAP1A, MAP1LC3A, MAP1LC3B, MAP1LC3B2, MAP1S, MAP2K1, MAP2K2, MAP2K3, MAP2K4, MAP2K4P1, MAP2K5, MAP2K5-DT, MAP2K6, MAP2K7, MAP3K10, MAP3K11, MAP3K12, MAP3K13, MAP3K14,
MAP3K2, MAP3K2-DT, MAP3K20, MAP3K21, MAP3K3, MAP3K4, MAP3K4-AS1, MAP3K5, MAP3K6, MAP3K7, MAP3K8, MAP3K9, MAP3K9-DT, MAP4, MAP4K1, MAP4K2, MAP4K3, MAP4K3-DT, MAP4K4, MAP4K5, MAP7-AS1, MAP7D1, MAP9, MAPDA, MAPK1,
MAPK10, MAPK11, MAPK13, MAPK14, MAPK1IP1L, MAPK3, MAPK6, MAPK6-DT, MAPK7, MAPK8, MAPK8IP1, MAPK8IP2, MAPK8IP3, MAPK8IP3-AS1, MAPK9, MAPK9-DT, MAPKAP1, MAPKAPK2, MAPKAPK3, MAPKAPK5, MAPKAPK5-AS1, MAPKBP1, MAPRE1, MAPRE2, MAPRE3,
MAPT, MARCHF10, MARCHF2, MARCHF3, MARCHF4, MARCHF5, MARCHF6, MARCHF6-DT, MARCHF7, MARCHF8, MARCHF9, MARCKS, MARF1, MARK3, MARK4, MARS1, MASCRNA, MASP1, MAST1, MAST2, MAST3, MAST4, MASTL, MAT2B, MATCAP1,
MATCAP2, MATK, MATN1, MATN1-AS1, MATN3, MATR3, MAU2, MAVS, MAX, MAZ, MBD1, MBD2, MBD3, MBD3L1, MBD4, MBD5, MBD6, MBIP, MBL2, MBLAC2, MBNL1, MBNL2, MBNL3, MBOAT1, MBOAT2,
MBOAT7, MBP, MBTD1, MBTPS1, MBTPS2, MC5R, MCAM, MCAT, MCC, MCCC1, MCCC2, MCEE, MCEMP1, MCF2L, MCF2L2, MCFD2, MCIDAS, MCM10, MCM2, MCM3AP, MCM3AP-AS1, MCM4, MCM5, MCM6, MCM7,
MCM8, MCM8-AS1, MCM9, MCMBP, MCOLN1, MCPH1, MCPH1-DT, MCRIP1, MCRIP2, MCRS1, MCTP1, MCTS1, MCTS2, MCU, MCUB, MDC1, MDH1, MDH1B, MDH2, MDK, MDM2, MDM4, MDN1, MDP1, ME1,
ME2, ME3, MEA1, MEAF6, MECOM, MECP2, MECR, MED1, MED10, MED11, MED13, MED14, MED15, MED16, MED17, MED18, MED19, MED20, MED21, MED22, MED23, MED24, MED25, MED26, MED27,
MED28, MED28-DT, MED29, MED30, MED31, MED4, MED6, MED7, MED8, MED9, MEF2A, MEF2C, MEF2C-AS1, MEF2C-AS2, MEF2D, MEGF8, MEGF9, MEI1, MEIOB, MEIS1, MEIS2, MELTF, MEMO1, MEMO1P4, MEN1,
MEP1A, MEPCE, MESD, MESP2, MET, METAP1, METAP2, Metazoa_SRP, METTL1, METTL13, METTL14, METTL14-DT, METTL15, METTL16, METTL17, METTL18, METTL21A, METTL23, METTL25, METTL25B, METTL26, METTL27, METTL2A, METTL2B, METTL3,
METTL4, METTL5, METTL6, METTL8, METTL9, MEX3A, MEX3B, MEX3C, MEX3D, MFAP1, MFAP3, MFF, MFF-DT, MFGE8, MFN1, MFN2, MFNG, MFSD1, MFSD11, MFSD12, MFSD8, MGA, MGAT1, MGAT2, MGAT3,
MGAT4B, MGAT5, MGAT5B, MGC16275, MGLL, MGME1, MGRN1, MGST2, MGST3, MHENCR, MIA2, MIA3, MIATNB, MIB1, MIB2, MICA, MICAL2, MICAL3, MICALL1, MICALL2, MICB, MICOS10, MICOS10-DT, MICOS13, MICU1,
MICU3, MID1IP1, MIDEAS, MIDEAS-AS1, MIDN, MIEF1, MIEF2, MIEN1, MIER2, MIF, MIF4GD, MIF4GD-DT, MIGA1, MIIP, MILIP, MILR1, MIMS1, MIMT1, MINCR, MINDY1, MINDY2, MINDY2-DT, MINDY3, MINK1, MINPP1,
MIPEP, MIPEPP3, MIPOL1, MIR1183, MIR1205, MIR1207, MIR1208, MIR124-3, MIR1245B, MIR1250, MIR1284, MIR1289-1, MIR1293, MIR1302-3, MIR130AHG, MIR132, MIR1322, MIR142HG, MIR145, MIR153-1, MIR1538, MIR155HG, MIR17HG, MIR191, MIR1915,
MIR193BHG, MIR194-1, MIR194-2HG, MIR202HG, MIR210, MIR210HG, MIR2113HG, MIR212, MIR223HG, MIR22HG, MIR23A, MIR27A, MIR300, MIR30B, MIR3124, MIR3142HG, MIR3143, MIR3150BHG, MIR3154, MIR3155A, MIR3178, MIR3180-4, MIR3180-5, MIR3181, MIR3188,
MIR3189, MIR3190, MIR3196, MIR320A, MIR34AHG, MIR3613, MIR3649, MIR3659HG, MIR3662, MIR3667HG, MIR3678, MIR3681HG, MIR372, MIR373, MIR378A, MIR378D2HG, MIR3912, MIR3913-1, MIR3928, MIR3929, MIR3939, MIR3945, MIR4268, MIR4269, MIR4276,
MIR4307HG, MIR4309, MIR4425, MIR4435-1, MIR4435-2HG, MIR4437, MIR4441, MIR4449, MIR4453HG, MIR4458HG, MIR4466, MIR4470, MIR4471, MIR4479, MIR4482, MIR4487, MIR4493, MIR449C, MIR4505, MIR4512, MIR4515, MIR4519, MIR4521, MIR4522, MIR4526,
MIR4530, MIR4531, MIR4536-1, MIR4638, MIR4650-1, MIR4659B, MIR4664, MIR4674, MIR4690, MIR4706, MIR4708, MIR4710, MIR4716, MIR4726, MIR4727, MIR4733, MIR4734, MIR4736, MIR4754, MIR4757, MIR4766, MIR4795, MIR4802, MIR4999, MIR5087,
MIR5091, MIR5093, MIR5188, MIR5191, MIR5194, MIR548AC, MIR548AL, MIR548AW, MIR548C, MIR548H2, MIR549A, MIR550B1, MIR5588, MIR567, MIR5695, MIR5696, MIR570, MIR5700, MIR5707, MIR5708, MIR574, MIR592, MIR6068, MIR607, MIR6081,
MIR6083, MIR620, MIR638, MIR6509, MIR6731, MIR6781, MIR6790, MIR6813, MIR6815, MIR6821, MIR6853, MIR6860, MIR7-3, MIR7-3HG, MIR7155, MIR759, MIR760, MIR762HG, MIR7845, MIR7849, MIR7973-1, MIR7974, MIR9-1HG, MIR9-3HG, MIR942,
MIRLET7I, MIRLET7IHG, MIS12, MIS18A, MIS18BP1, MISFA, MISO1, MITD1, MITF, MIX23, MKI67, MKKS, MKLN1, MKLN1-AS, MKNK1, MKNK2, MKRN1, MKRN2, MKRN2OS, MKRN3, MKS1, MLEC, MLF1, MLF1-DT, MLF2,
MLH1, MLH3, MLKL, MLLT1, MLLT10, MLLT3, MLLT6, MLST8, MLXIP, MMAB, MMACHC, MMADHC, MMD, MMEL1, MMGT1, MMP11, MMP15, MMP17, MMP19, MMP24OS, MMRN2, MMS19, MMS22L, MMUT, MNAT1,
MND1, MNDA, MNMIP1, MNS1, MNT, MNX1, MOAP1, MOB1A, MOB1B, MOB3A, MOB3C, MOB4, MOCS2, MOCS2-DT, MOCS3, MOGAT2, MOGAT3, MOGS, MOK, MON1A, MON1B, MON2, MORC1, MORC2, MORC2-AS1,
MORC3, MORF4L1, MORF4L2, MORN1, MORN2, MORN3, MORN4, MORN5, MOSPD1, MOSPD2, MOSPD3, MOV10, MOV10L1, MPC1, MPC2, MPDU1, MPDU1-AS1, MPDZ, MPG, MPHOSPH10, MPHOSPH6, MPHOSPH8, MPHOSPH9, MPI, MPIG6B,
MPLKIP, MPND, MPO, MPP1, MPP2, MPPE1, MPRIP, MPST, MPV17, MPV17L2, MPZ, MPZL1, MPZL3, MR1, MRAS, MRC2, MRE11, MREG, MRFAP1, MRFAP1L1, MRFAP1L2, MRGPRF, MRGPRG-AS1, MRM1, MRM2,
MRM3, MRNIP, MRNIP-DT, MROH1, MROH6, MROH8, MRPL1, MRPL10, MRPL11, MRPL12, MRPL13, MRPL15, MRPL16, MRPL17, MRPL18, MRPL19, MRPL2, MRPL20, MRPL20-AS1, MRPL21, MRPL22, MRPL24, MRPL27, MRPL28, MRPL3,
MRPL30, MRPL32, MRPL33, MRPL35, MRPL36, MRPL37, MRPL38, MRPL39, MRPL4, MRPL40, MRPL41, MRPL42, MRPL42P6, MRPL43, MRPL44, MRPL45, MRPL46, MRPL47, MRPL48, MRPL49, MRPL50, MRPL51, MRPL52, MRPL53, MRPL54,
MRPL55, MRPL57, MRPL58, MRPL9, MRPS10, MRPS11, MRPS12, MRPS14, MRPS15, MRPS16, MRPS17, MRPS18A, MRPS18B, MRPS18C, MRPS2, MRPS21, MRPS22, MRPS23, MRPS24, MRPS25, MRPS26, MRPS27, MRPS28, MRPS30, MRPS30-DT,
MRPS31, MRPS31P5, MRPS33, MRPS34, MRPS5, MRPS6, MRPS7, MRPS9, MRRF, MRTFA, MRTO4, MS4A1, MS4A14, MS4A7, MSANTD1, MSANTD2, MSANTD2-AS1, MSANTD4, MSGN1, MSH2, MSH4, MSH5, MSH5-SAPCD1, MSH6, MSI1,
MSI2, MSL3, MSL3P1, MSMO1, MSMP, MSRA, MSRB1, MSRB2, MST1, MST1R, MSTO1, MT2A, MTA2, MTA3, MTBP, MTCH1, MTCH2, MTCL2, MTCO3P47, MTCP1, MTDH, MTERF1, MTERF2, MTERF3, MTERF4,
MTF1, MTF2, MTFP1, MTFR1, MTFR1L, MTFR2, MTG1, MTG2, MTHFD1, MTHFD1L, MTHFD2, MTHFD2L, MTHFR, MTHFSD, MTIF2, MTIF3, MTLN, MTM1, MTMR1, MTMR10, MTMR12, MTMR14, MTMR2, MTMR4, MTMR8,
MTMR9, MTMR9LP, MTO1, MTPAP, MTPN, MTR, MTRES1, MTREX, MTRF1, MTRF1L, MTRFR, MTRR, MTSS1, MTSS2, MTTP, MTURN, MTUS1, MTX1, MTX2, MTX3, MUC1, MUC12-AS1, MUC3A, MUCL3, MUL1,
MUS81, MUTYH, MVB12A, MVB12B, MVD, MVK, MX1, MX2, MXD1, MXD3, MXD4, MXI1, MXRA7, MXRA8, MYADM, MYB, MYBBP1A, MYBL1, MYBL2, MYBPC1, MYC, MYCBP, MYCBP2, MYCBPAP, MYCL,
MYDGF, MYEOV, MYG1, MYH10, MYH7B, MYH9, MYH9-DT, MYL11, MYL12-AS1, MYL12A, MYL12B, MYL4, MYL5, MYL6, MYL6B, MYL6B-AS1, MYLIP, MYLK, MYNN, MYO10, MYO15A, MYO15B, MYO18A, MYO18B, MYO19,
MYO1B, MYO1C, MYO1D, MYO1E, MYO1F, MYO1G, MYO1H, MYO3B-AS1, MYO5B, MYO6, MYO7A, MYO7B, MYO9A, MYO9B, MYOF, MYOM1, MYOM2, MYOM3, MYORG, MYRF, MYRIP, MYSM1, MZB1, MZF1, MZT1,
MZT2A, MZT2B, N4BP1, N4BP2, N4BP2L1, N4BP2L2, N4BP3, NAA10, NAA11, NAA15, NAA16, NAA20, NAA25, NAA30, NAA35, NAA38, NAA40, NAA50, NAA60, NAA80, NAALADL2, NAB1, NAB2, NABP1, NABP2,
NACA, NACAD, NACC1, NADK, NADK2, NAE1, NAF1, NAGK, NAGLU, NAGPA, NAIF1, NALF1, NALT1, NAMPT, NAMPT-AS1, NANOS1, NANOS3, NANP, NANS, NAP1L1, NAP1L2, NAP1L4, NAP1L5P1, NAPA, NAPB,
NAPEPLD, NAPG, NAPRT, NAPSA, NAPSB, NARF, NARF-AS2, NARS1, NARS2, NASP, NAT1, NAT10, NAT14, NAT8, NAT9, NAV1, NAV2, NAXD, NAXD-AS1, NBAS, NBDY, NBEAL1, NBEAL2, NBN, NBPF11,
NBPF12, NBPF15, NBPF19, NBPF25P, NBPF26, NBPF3, NBR1, NBR2, NCALD, NCAM2, NCAPD2, NCAPD3, NCAPG, NCAPG2, NCAPH, NCAPH2, NCBP1, NCBP2, NCBP2-AS1, NCBP2AS2, NCBP2L, NCBP3, NCDN, NCEH1, NCK1,
NCK1-DT, NCK2, NCKAP1, NCKAP1L, NCKAP5L, NCKIPSD, NCLN, NCOA2, NCOA3, NCOA4, NCOA5, NCOA6, NCOA7, NCOR1, NCOR2, NCR1, NCR3LG1, NCSTN, NDC1, NDC80, NDE1, NDEL1, NDFIP1, NDFIP2, NDFIP2-AS1,
NDN, NDOR1, NDRG1, NDRG4, NDST1, NDST2, NDUFA10, NDUFA11, NDUFA12, NDUFA13, NDUFA2, NDUFA3, NDUFA5, NDUFA6, NDUFA6-DT, NDUFA7, NDUFA8, NDUFA9, NDUFAB1, NDUFAF2, NDUFAF3, NDUFAF4, NDUFAF5, NDUFAF6, NDUFAF7,
NDUFAF8, NDUFB1, NDUFB10, NDUFB2, NDUFB2-AS1, NDUFB3, NDUFB5, NDUFB6, NDUFB7, NDUFB8, NDUFB9, NDUFC1, NDUFC2, NDUFC2-KCTD14, NDUFS1, NDUFS2, NDUFS3, NDUFS4, NDUFS5, NDUFS6, NDUFS7, NDUFS8, NDUFV1, NDUFV1-DT, NDUFV2,
NDUFV2-AS1, NDUFV3, NEAT1, NEBL, NECAB2, NECAB3, NECAP1, NECAP2, NECTIN1, NECTIN2, NECTIN4, NEDD1, NEDD4, NEDD4L, NEDD8, NEDD8-MDP1, NEDD9, NEIL1, NEIL2, NEK1, NEK10, NEK11, NEK2, NEK2-DT, NEK3,
NEK4, NEK5, NEK6, NEK7, NEK8, NEK9, NELFA, NELFB, NELFE, NEMF, NEMP1, NEMP2, NEMP2-DT, NEPRO-AS1, NET1, NEU1, NEU3, NEU4, NEURL2, NEURL4, NEUROD4, NEUROD6, NEUROG2-AS1, NF1, NF2,
NFAT5, NFATC1, NFATC2, NFATC2IP, NFATC3, NFATC4, NFE2, NFE2L1, NFE2L1-DT, NFE2L2, NFE4, NFIA, NFIA-AS1, NFIB, NFIC, NFIL3, NFIX, NFKB1, NFKB2, NFKBIA, NFKBIB, NFKBID, NFKBIE, NFKBIL1, NFKBIZ,
NFRKB, NFS1, NFU1, NFX1, NFXL1, NFYA, NFYB, NFYC, NGDN, NGEF, NGFR, NGLY1, NGRN, NHEJ1, NHERF2, NHLRC1, NHLRC2, NHLRC3, NHP2, NHSL1, NIBAN1, NIBAN3, NICN1, NICOL1, NIF3L1,
NIFK, NIFK-AS1, NINJ1, NINJ2-AS1, NIP7, NIPA2, NIPAL3, NIPBL, NIPSNAP1, NIPSNAP2, NIPSNAP3A, NISCH, NIT1, NIT2, NKAIN1, NKAIN4, NKAP, NKAPD1, NKAPL, NKAPP1, NKD1, NKILA, NKIRAS1, NKIRAS2, NKPD1,
NKRF, NKTR, NKX3-2, NLE1, NLGN2, NLK, NLN, NLRC4, NLRP1, NLRX1, NMD3, NME1, NME1-NME2, NME2, NME3, NME4, NME5, NME6, NME7, NME9, NMNAT1, NMRAL1, NMRK1, NMT1, NMT2,
NMU, NMUR1, NNMT, NOA1, NOAZFP, NOB1, NOC2L, NOC2LP1, NOC3L, NOC4L, NOCT, NOD2, NODAL, NOL10, NOL11, NOL12, NOL4, NOL4L, NOL6, NOL7, NOL8, NOL9, NOLC1, NOM1, NOMO1,
NONO, NOP10, NOP14, NOP16, NOP2, NOP53, NOP58, NOP9, NORAD, NOS3, NOSIP, NOSTRIN, NOTCH1, NOTCH2, NOTCH2P1, NOTCH4, NOTUM, NOVA2, NOX5, NOXA1, NOXO1, NPAS1, NPAT, NPBWR2, NPC1,
NPC1L1, NPC2, NPDC1, NPEPPS, NPEPPSP1, NPFFR2, NPHP1, NPHP4, NPIPB2, NPL, NPLOC4, NPM1, NPM3, NPPA-AS1, NPPB, NPPC, NPR1, NPRL2, NPRL3, NPTN, NPTXR, NPW, NQO1, NQO1-DT, NQO2,
NQO2-AS1, NR0B2, NR1D1, NR1D2, NR1H2, NR1H3, NR1I3, NR2C1, NR2C2, NR2C2AP, NR2F1, NR2F2, NR2F2-AS1, NR2F6, NR3C1, NR3C2, NR4A1, NR4A2, NR4A3, NR5A2, NR6A1, NRARP, NRAS, NRAV, NRBF2
